FOS (Fos proto-oncogene, AP-1 transcription factor subunit)
Homo sapiens, ChEA3 tissue library, breast

Content: genes co-expressed with the factor in samples of this tissue

Co-expressed genes (300):
EGR1, JUN, NR4A1, ZFP36, BTG2, DUSP1, KLF2, EGR2, SOCS3, FOSB, AQP1, MFAP4, LIMS2, PODN, ADCY4, TRIB1, CD34, ATF3, HSPA12B, CDH5, PTPRB, LMOD1, ARHGEF15, DCHS1, CBX7,
TNS2, ADAM33, KLF4, SERPING1, ADGRL4, CD93, EGR3, JUNB, DIPK2B, SPARCL1, RAI2, RAMP2, CLEC14A, TEK, LDB2, ECM2, TIE1, PLVAP, GIMAP6, EBF1, ADGRA2, RASIP1, NOTCH4, ZFP36L1, SERPINF1,
TCF4, NISCH, SH2D3C, ENG, SCN4B, CCL14, AC255361.1, VWF, ARHGEF40, PER2, KCTD12, CYYR1, CALCOCO1, PDZRN3, SLIT3, SNRK, FMO2, LTBP4, KANK3, FES, GIMAP8, RHOB, MYH11, EZH1, SEMA3G,
RALGDS, ADAMTS5, PECAM1, EMCN, ADRA2A, ABCA10, MEOX1, ISM1, ACTA2, PCDH12, RUNX1T1, RERE, FCGRT, DLL4, VAMP2, CD300LG, GSN, JAM2, KDR, TGFBR3, PHLDB1, DPT, ANGPTL2, SCARF1, SORBS3,
PPP1R12B, PALM, EGFL7, CPXM2, PALMD, ZSCAN18, ISLR, ROBO4, ARID5A, TNS1, ECSCR, TCN2, NOSTRIN, DCN, SPRY1, DOC2B, A2M, STAB1, MTMR9LP, ZDHHC1, CNN1, APOL3, TNN, ITIH5, HIC1,
IGF1, STAT5A, SLC27A1, ITGA7, FILIP1L, DEPP1, CX3CL1, PDE2A, ECHDC2, HSPG2, TNFRSF14, LTBP3, IGF2, GJA4, NOD1, HLA-E, SYNPO, RAPGEF3, SFRP4, SORBS1, HDAC7, GALNT16, CXCL12, ZNF423, PER1,
KLF9, SHC2, IRAG1, CD36, AL513122.2, RGCC, LHFPL6, MXRA8, CSF1R, RHOJ, FHIP2B, DAAM2, AOC3, ZCCHC24, SMOC2, SCRN2, FRY, EPAS1, SOX18, PNPLA2, TNXB, ARHGEF25, GPIHBP1, CFD, RP11-949J7.8,
OLFML1, NPR1, PLPP1, APOLD1, C1R, TMEM204, S1PR1, KIAA1217, CLDN5, TAMALIN, FLT1, ITGA1, C1QTNF1, ACVRL1, HLF, EFEMP2, ABTB1, CYGB, KLF6, TNFSF12, GDF10, ALDH2, GEM, HSPB6, PDGFRB,
CYBRD1, ZBTB4, BTNL9, MYADM, TXNIP, ARHGEF17, PLPP3, GAS7, COL15A1, PNMA8B, CSRNP1, ZFP36L2, ACKR1, STAT6, LPAR6, LAMB2, THBS4, TTLL3, C11orf96, ANK2, BHLHE40, NFIC, NTN4, H6PD, TMEM198B,
CCDC80, WDTC1, CILP, MOCS1, LRP1, PHF1, SASH1, VASH1, COL14A1, SSPN, RNASE4, CTDSP1, AQP7, C1RL, SKI, CRTC3, PLAC9, NOS3, MEOX2, NFIA, RASL12, ACACB, PALD1, C1S, ADAMTS10,
IGSF10, SHE, APBB3, MAP3K6, CTSO, ARHGEF6, LPL, RGL1, AEBP1, CIRBP, PLSCR4, ZBTB47, ARHGAP31, SSC5D, RP5-1052I5.2, DOCK6, FLT4, C1QTNF5, TIMP3, PEAR1, SYNPO2, D2HGDH, RAB3IL1, PDLIM3, SFRP2,
PLEKHO2, TSHZ3, RBPMS, DENND2B, PARP3, SCARA5, RASA4, NDRG2, SELENOP, GPX3, AHSA2P, OGN, LRRC32, HDAC5, SMYD1, TSPOAP1, STING1, HOXD9, PDGFD, CSAD, PRELP, TBX15, BOC, PDK4, ITPKB
